# RHNO1

Organism: Homo sapiens
Source: miEAA, miRTarBase mature

microRNAs (21):
hsa-miR-661, hsa-miR-16-2-3p, hsa-miR-939-3p, hsa-miR-6501-3p, hsa-miR-1255b-2-3p, hsa-miR-6860, hsa-miR-508-5p, hsa-miR-6720-5p, hsa-miR-195-3p, hsa-miR-3942-5p, hsa-miR-7703, hsa-miR-3187-5p, hsa-miR-766-3p, hsa-miR-1285-3p, hsa-miR-6504-3p, hsa-miR-4703-5p, hsa-miR-612, hsa-miR-4793-3p, hsa-miR-5189-5p, hsa-miR-6512-3p, hsa-miR-196a-3p
